GTF2H1 (Homo sapiens): relations recorded in curated interaction databases

GTF2H1 interacts with ABCA10 (HPRD) [PMID 11239393]; ACTN1 (BioGRID) [PMID 21988832]; AGTRAP (IntAct/BioGRID) [PMID 32296183]; AR (BioGRID/HPRD) [PMID 10734072]; ATF1 (BIND) [PMID 15806162]; ATF2 (BIND) [PMID 15546613]; ATF7IP (HPRD) [PMID 10777215]; BCL3 (BIND) [PMID 15829968]; BRD2 (BioGRID) [PMID 30554943]; BRD3 (BioGRID) [PMID 30554943, 31753913]; BRPF1 (IntAct/BioGRID) [PMID 20211142]; CCNH (IntAct/DIP/BioGRID/HPRD) [PMID 7533895, 8692842, 9130708, 9852112, 10734143, 11259578 and 4 more]; CCSER2 (IntAct/BioGRID/HPRD) [PMID 16169070]; CD6 (BioGRID) [PMID 33961781]; CDC7 (BioGRID) [PMID 35271311]; CDK1 (HPRD) [PMID 9130708]; CDK7 (IntAct/BioGRID/HPRD) [PMID 7533895, 8521393, 8692841, 8692842, 9130708, 9852112 and 9 more]; CETN2 (BioGRID) [PMID 35271311]; CHUK (BIND) [PMID 15494311, 15808510]; CLK1 (BioGRID) [PMID 36736316]; CLK2 (BioGRID) [PMID 36736316]; CLK3 (BioGRID) [PMID 36736316]; CREB1 (BIND) [PMID 15806162]; CREBBP (BIND) [PMID 15808510]; CTDP1 (HPRD) [PMID 9765293].
GTF2H1 interacts with CTNNB1 (BIND) [PMID 15592430, 15829968]; DHX15 (DIP) [PMID 18562274]; DYRK1A (BioGRID) [PMID 36736316]; E2F1 (BIND/BioGRID/HPRD) [PMID 9400991, 10428966, 11799067, 15574337]; E2F2 (BIND) [PMID 15574337]; E2F3 (BIND) [PMID 15574337]; E2F4 (BIND) [PMID 11799067, 15525513, 15782160]; EAF1 (IntAct/BioGRID) [PMID 32296183]; ELK1 (BIND) [PMID 15806162]; EP300 (BIND) [PMID 15494311]; ERBB2 (BIND) [PMID 15380516]; ERCC1 (BioGRID) [PMID 11259578]; ERCC2 (IntAct/DIP/BioGRID/HPRD) [PMID 8152490, 8652557, 8692841, 8692842, 9118947, 9130708 and 5 more]; ERCC3 (BIND/IntAct/DIP/BioGRID/HPRD) [PMID 8652557, 8692841, 8692842, 9118947, 9130708, 9173976 and 16 more]; ERCC4 (BioGRID/HPRD) [PMID 11259578]; ERCC5 (DIP/BioGRID/HPRD) [PMID 8652557, 11259578, 15195146, 33961781]; ESR1 (BIND/IntAct/BioGRID/HPRD) [PMID 10949034, 15808510, 31527615]; ESR2 (BioGRID) [PMID 29509190]; ESX1 (BIND) [PMID 15897875]; FGL1 (IntAct/BioGRID) [PMID 26186194, 28514442, 33961781]; FHL2 (IntAct/BioGRID) [PMID 32296183]; FUBP1 (BioGRID) [PMID 11239393]; GTF2A1 (IntAct) [PMID 33707221]; GTF2A2 (IntAct) [PMID 33707221]; GTF2B (BIND/IntAct/DIP/HPRD) [PMID 9765293, 15897875, 18562274, 33707221].
GTF2H1 interacts with GTF2E1 (IntAct/DIP/BioGRID/HPRD) [PMID 9765293, 11113176, 18160537, 18354501, 25492609, 32296183 and 1 more]; GTF2E2 (IntAct/HPRD) [PMID 12665589, 33707221]; GTF2F1 (IntAct/BioGRID/HPRD) [PMID 9121429, 9765293, 24981860, 33707221]; GTF2F2 (IntAct/DIP) [PMID 18562274, 33707221]; GTF2H2 (IntAct/DIP/BioGRID/HPRD) [PMID 8194529, 8652557, 8692841, 8692842, 9130708, 10924514 and 11 more]; GTF2H2C (IntAct/BioGRID) [PMID 24981860, 26186194, 26340423, 26344197, 28514442, 33961781]; GTF2H2C_2 (IntAct/BioGRID) [PMID 24981860, 26186194, 26340423, 26344197, 28514442, 33961781]; GTF2H3 (IntAct/DIP/BioGRID/HPRD) [PMID 8194529, 8692841, 8692842, 9118947, 12080057, 15220921 and 9 more]; GTF2H4 (IntAct/DIP/BioGRID/HPRD) [PMID 8692842, 9118947, 9130708, 15220921, 19172752, 22939629 and 5 more]; GTF2H5 (IntAct/DIP/BioGRID) [PMID 19172752, 24981860, 26340423, 26496610, 28514442, 33707221 and 1 more]; H3-4 (BIND) [PMID 15494311]; HDAC3 (BIND) [PMID 15494311, 15829968]; HNF4A (BIND/BioGRID) [PMID 9792714, 14988562]; HNRNPU (HPRD) [PMID 10490622]; HOXC11 (IntAct/BioGRID) [PMID 20211142]; IFI35 (BIND) [PMID 15380516]; IFITM2 (HPRD) [PMID 15220921]; IKBKB (BIND) [PMID 15494311]; INTS1 (DIP) [PMID 18562274]; INTS10 (DIP) [PMID 18562274]; INTS12 (DIP) [PMID 18562274]; INTS2 (DIP) [PMID 18562274]; INTS6 (DIP) [PMID 18562274]; JDP2 (IntAct/BioGRID) [PMID 20211142]; JUN (BIND) [PMID 15546613, 15806162].
GTF2H1 interacts with KAT5 (BIND) [PMID 15829968]; KIF13A (HPRD) [PMID 10777215]; KLF1 (IntAct/DIP/BioGRID) [PMID 21670263]; KLF2 (BIND) [PMID 15735666]; KPNA3 (BioGRID) [PMID 21988832]; LAMP2 (IntAct) [PMID 32814053]; LRPAP1 (BioGRID) [PMID 33961781]; LZTS2 (IntAct/BioGRID) [PMID 28514442, 33961781]; MAP3K1 (BIND) [PMID 15829968]; MAP4K5 (BioGRID) [PMID 35831314]; MAX (BIND) [PMID 12808131]; MBD1 (BIND) [PMID 14633992]; MBD2 (BIND) [PMID 14633992]; MBD3 (BIND) [PMID 14633992]; MCC (BioGRID) [PMID 33961781]; MCM2 (HPRD) [PMID 12392551]; MECP2 (BIND) [PMID 14633992]; MED1 (BIND) [PMID 15989967]; MED10 (IntAct) [PMID 33707221]; MED11 (IntAct) [PMID 33707221]; MED14 (IntAct) [PMID 33707221]; MED15 (IntAct) [PMID 33707221]; MED16 (IntAct) [PMID 33707221]; MED17 (IntAct/DIP) [PMID 18562274, 33707221]; MED18 (IntAct) [PMID 33707221].
GTF2H1 interacts with MED19 (IntAct) [PMID 33707221]; MED20 (IntAct) [PMID 33707221]; MED21 (IntAct) [PMID 33707221]; MED22 (IntAct) [PMID 33707221]; MED23 (IntAct) [PMID 33707221]; MED24 (IntAct) [PMID 33707221]; MED25 (IntAct) [PMID 33707221]; MED27 (IntAct/DIP) [PMID 18562274, 33707221]; MED28 (IntAct) [PMID 33707221]; MED29 (IntAct) [PMID 33707221]; MED30 (IntAct) [PMID 33707221]; MED31 (IntAct) [PMID 33707221]; MED4 (IntAct) [PMID 33707221]; MED6 (IntAct) [PMID 33707221]; MED7 (IntAct) [PMID 33707221]; MED8 (IntAct) [PMID 33707221]; MED9 (IntAct) [PMID 33707221]; MMS19 (BioGRID/HPRD) [PMID 11071939]; MNAT1 (IntAct/BioGRID/HPRD) [PMID 8692841, 8692842, 9118947, 9130708, 9852112, 15220921 and 4 more]; MYC (BIND/BioGRID) [PMID 15856024, 29467282, 36424410]; MYCN (BIND) [PMID 15660126]; NCOA3 (BIND) [PMID 15808510]; NCOR1 (BIND) [PMID 15829968]; NCOR2 (BIND) [PMID 15494311]; NELFA (DIP) [PMID 18562274].
GTF2H1 interacts with NELFB (DIP) [PMID 18562274]; NELFCD (DIP) [PMID 18562274]; NELFE (DIP) [PMID 18562274]; NEURL4 (IntAct) [PMID 29426014]; NFKB1 (BIND) [PMID 15494311, 15829968]; NUDC (IntAct/BioGRID) [PMID 27173435]; OGT (BioGRID) [PMID 32994395]; ORC2 (BIND) [PMID 15910003]; PIAS2 (BIND) [PMID 15580267]; PIK3R1 (HPRD) [PMID 10467411]; PLCG1 (HPRD) [PMID 10467411]; POLR2A (BIND/IntAct/DIP/BioGRID/HPRD) [PMID 8934526, 9765293, 10454562, 15282296, 15565158, 15808510 and 6 more]; POLR2B (IntAct/DIP) [PMID 18562274, 33707221]; POLR2C (IntAct/DIP/BioGRID) [PMID 18562274, 33707221]; POLR2D (IntAct) [PMID 33707221]; POLR2E (IntAct/DIP) [PMID 18562274, 33707221]; POLR2F (IntAct) [PMID 33707221]; POLR2G (IntAct) [PMID 33707221]; POLR2H (IntAct/DIP) [PMID 18562274, 33707221]; POLR2I (IntAct) [PMID 33707221]; POLR2J (IntAct/DIP) [PMID 18562274, 33707221]; POLR2K (IntAct) [PMID 33707221]; POLR2L (IntAct) [PMID 33707221]; POU2AF1 (IntAct/BioGRID) [PMID 20211142]; PRDM11 (IntAct/BioGRID) [PMID 24981860].
GTF2H1 interacts with PRMT2 (BioGRID) [PMID 24981860]; PRMT5 (DIP) [PMID 18562274]; PRPF40A (IntAct) [PMID 32814053]; PRPS1 (BioGRID) [PMID 33961781]; PSMC2 (BioGRID/HPRD) [PMID 11118327]; RAD23A (BioGRID) [PMID 14706819]; RAD23B (BioGRID) [PMID 11259578]; RB1 (BIND/BioGRID) [PMID 15716956, 22939629]; RBL2 (BIND) [PMID 15525513]; RECQL5 (DIP) [PMID 18562274]; REEP5 (BioGRID) [PMID 21988832]; RELA (BIND) [PMID 15494311, 15652748, 15660126]; RNF11 (BioGRID) [PMID 23751493]; RPA1 (BioGRID) [PMID 11259578]; RPA2 (BioGRID) [PMID 11259578]; RUVBL1 (BIND) [PMID 15829968]; RUVBL2 (BIND) [PMID 15829968]; RXRB (BioGRID) [PMID 15625236]; SERPINB13 (BIND) [PMID 15829968]; SH3GLB1 (IntAct) [PMID 32814053]; SLFN11 (BioGRID) [PMID 33536335]; SMARCC2 (BioGRID) [PMID 35831314]; SP1 (BIND) [PMID 11988536]; SRF (BIND) [PMID 15806162]; SSRP1 (BioGRID) [PMID 35271311].
GTF2H1 interacts with SUPT5H (IntAct/DIP) [PMID 18562274, 20211142]; SUPT6H (DIP) [PMID 18562274]; TAB2 (BIND) [PMID 15829968]; TAF1 (BIND/HPRD) [PMID 9765293, 15899964, 15988478]; TBP (IntAct) [PMID 33707221]; TCEA1 (DIP/BioGRID) [PMID 9305922, 9765293, 10454562, 18562274]; TNIP1 (IntAct/BioGRID) [PMID 21988832]; TOMM34 (BioGRID) [PMID 33961781]; TP53 (IntAct/BioGRID/HPRD) [PMID 7935417, 8612585, 16793543, 18160537, 18354501]; TP53BP1 (IntAct/BioGRID) [PMID 29656893]; TRIM25 (BioGRID) [PMID 29117863]; TRIM67 (BioGRID) [PMID 36215168]; TRIOBP (BioGRID) [PMID 21988832]; TTC9C (BioGRID) [PMID 33961781]; TXNRD2 (BioGRID) [PMID 15625236]; UBC (BioGRID) [PMID 14706819]; UBE2D1 (BIND) [PMID 15494311]; USHBP1 (BioGRID) [PMID 21988832]; UVSSA (BioGRID) [PMID 22902626, 32355176]; XPA (BioGRID/HPRD) [PMID 9698541, 11259578]; XPC (IntAct/DIP/BioGRID/HPRD) [PMID 10734143, 11259578, 26278177, 34591642]; XRCC5 (BIND) [PMID 15910003]; YWHAE (BIND) [PMID 15494311]; ZBTB17 (BIND) [PMID 15856024]; ZBTB33 (BIND) [PMID 15543138].
GTF2H1 interacts with ZRANB1 (BioGRID) [PMID 35944360]; ZSCAN1 (IntAct/BioGRID) [PMID 20211142].
GTF2H1 is affected by tetra-mu3-sulfido-tetrairon (IntAct) [PMID 14681455, 15220921, 22572993, 27193682, 33211877].
GTF2H1 is in a complex with BRCA1 (CORUM) [PMID 9159119]; CCNC (CORUM) [PMID 9710619]; CCNH (IntAct/CORUM) [PMID 8692842, 9118947, 9852112, 14681455, 15220921, 22572993 and 2 more]; CDK7 (IntAct/CORUM) [PMID 8692842, 9118947, 9852112, 14681455, 15220921, 22572993 and 2 more]; CDK8 (CORUM) [PMID 9710619]; DRAP1 (CORUM) [PMID 9710619]; ERCC2 (IntAct/CORUM) [PMID 8692842, 9118947, 9159119, 9305922, 9852112, 14681455 and 4 more]; ERCC3 (IntAct/CORUM) [PMID 8692842, 9118947, 9159119, 9305922, 9852112, 14681455 and 4 more]; GTF2B (CORUM) [PMID 9159119, 9305922, 9710619]; GTF2E1 (CORUM) [PMID 9159119, 9305922, 9710619]; GTF2E2 (CORUM) [PMID 9159119, 9305922]; GTF2F1 (CORUM) [PMID 9159119, 9305922, 9710619]; GTF2F2 (CORUM) [PMID 9159119, 9305922]; GTF2H2 (IntAct/CORUM) [PMID 8692842, 9118947, 9159119, 9305922, 9852112, 14681455 and 4 more]; GTF2H3 (IntAct/CORUM) [PMID 8692842, 9118947, 9159119, 9305922, 9852112, 14681455 and 4 more]; GTF2H4 (IntAct/CORUM) [PMID 8692842, 9118947, 9159119, 9305922, 9852112, 14681455 and 4 more]; GTF2H5 (IntAct/CORUM) [PMID 8692842, 14681455, 15220921, 22572993, 27193682, 33211877]; MED21 (CORUM) [PMID 9159119, 9710619]; MNAT1 (IntAct/CORUM) [PMID 8692842, 9118947, 9852112, 14681455, 15220921, 22572993 and 2 more]; PCSK4 (CORUM) [PMID 9710619]; POLR2A (CORUM) [PMID 9159119, 9305922, 9710619]; POLR2B (CORUM) [PMID 9159119, 9305922]; POLR2C (CORUM) [PMID 9159119, 9305922]; POLR2D (CORUM) [PMID 9159119, 9305922]; POLR2E (CORUM) [PMID 9159119, 9305922].
GTF2H1 is in a complex with POLR2F (CORUM) [PMID 9159119, 9305922]; POLR2G (CORUM) [PMID 9159119, 9305922]; POLR2H (CORUM) [PMID 9159119, 9305922]; POLR2I (CORUM) [PMID 9159119, 9305922]; POLR2J (CORUM) [PMID 9159119, 9305922]; POLR2K (CORUM) [PMID 9159119, 9305922]; POLR2L (CORUM) [PMID 9159119, 9305922]; SMARCA2 (CORUM) [PMID 9710619]; SMARCB1 (CORUM) [PMID 9710619]; SMARCC1 (CORUM) [PMID 9710619]; SMARCC2 (CORUM) [PMID 9710619]; SMARCD1 (CORUM) [PMID 9710619]; TBP (CORUM) [PMID 9159119, 9305922, 9710619].